Organism: Rattus norvegicus
Source: Gene Ontology annotations
Aspect: biological process
Evidence codes: IBA biological aspect of ancestor; ISO sequence orthology

Genes annotated directly (3):
- Mmut (methylmalonyl-CoA mutase): involved in, IBA
- Nudt7 (nudix hydrolase 7): involved in, ISO
- Nudt8 (nudix hydrolase 8): involved in, ISO

GO term: propionyl-CoA catabolic process
The chemical reactions and pathways resulting in the breakdown of propionyl-CoA.
Identifier: GO:1902859
Synonyms: propionyl-CoA breakdown; propionyl-CoA catabolism; propionyl-CoA degradation
Parent terms: is a fatty-acyl-CoA catabolic process; is a propionyl-CoA metabolic process
